Pancytopenia
Homo sapiens, Harmonizome dataset DISEASES Text-mining Gene-Disease Association Evidence Scores 2025

Set type: disease
Association: gene-disease associations from automated text-mining of biomedical literature
Measurement: association by text-mining

Genes (654):
CSF3, CD34, CD4, CD33, SAMD9L, CD19, CD8A, CRP, THPO, UNC13D, CD5, STX11, ANPEP, KIT, CD7, MPL, NCAM1, STXBP2, GPT, IFNG, IL3RA, PTPRC, MME, FLT3, RUNX1,
CD2, F2, SAMD9, MPO, PSMA7, EPO, CD22, HP, ALB, PRF1, CD38, ASXL1, GATA2, IL6, FANCA, TNF, FUT4, CD79A, PIGA, F3, MATK, ABL1, CD59, TNFRSF8, RARA,
IL2, CSF2, TET2, JAK2, CD55, FANCC, PAX5, DNTT, LOC102723407, TINF2, DKC1, SBDS, LYST, ITGAX, IFNA1, FCGR3A, FCGR3B, SH2D1A, FANCG, NPM1, IL3, BCR, TP53, FANCD2, DNMT3A,
RAB27A, SLAMF1, IL1B, IL10, TCN2, GPT2, FCGR1A, CD52, ITGAE, CD68, ETV6, ASPG, LCK, ITGAM, GATA1, ITGA2B, CD48, U2AF1, TPMT, IL1A, SRSF2, KITLG, IFNA2, SPN, CD1E,
IL18, CD1B, CD1A, SDC1, IFNA17, NHP2, KMT2A, IFNA10, MECOM, IFNA5, IFNA16, IFNA4, BCL6, PRTN3, IFNA21, IFNA7, IFNA14, IFNA8, TIA1, IFNA13, IFNA6, B3GAT1, MAPRE2, CD1D, NOP10,
CD1C, TFRC, FANCB, CR2, CLEC12A, BCL2, STX19, GZMB, CD28, BRAF, CEBPA, ITGB3, FLT3LG, TCIRG1, DNAJC21, IKZF1, ADA2, IL2RA, FHL2, CTLA4, CD163, RTEL1, GYPA, LIG4, ZRSR2,
CD27, FANCL, FANCE, FANCI, ADAMTS13, WRAP53, JAK1, SLX4, MX1, NRAS, MYC, ACP5, FANCF, B2M, XIAP, WT1, IL4, CLCN7, IDH2, CALR, TERT, DHFR2, RPS19, CD274, PSTPIP1,
TGFB1, ANKRD26, IDH1, STAT5B, RUNX1T1, CSF3R, STAG2, DHFR, BTK, FANCM, DDX41, IL17A, IL7, CXCL8, ATP4A, FOXP3, NUP98, AP3B1, CTC1, ATP12A, HLA-A, SETBP1, CXCL12, EZH2, COLEC10,
MLLT3, BRIP1, ADA, IL15, MYOM2, MTOR, OSTM1, CXCR4, CCND1, STAT3, PARN, SAA2, MTR, AFP, NUDT15, HOXA9, ACE, IL11, FASLG, SAA1, CD247, CP, SLC46A1, ATM, IL7R,
CCL3, C3, SPI1, TNFRSF9, RPL5, JAK3, CKMT1B, ERCC6L2, CKMT2, CKM, CKB, BRCA2, IFNB1, AGO2, LAMP1, STAT5A, EIF6, STAT1, TRIM21, BCORL1, CD80, PTPN11, FAAP20, ANXA1, MEIS1,
LRBA, ANXA5, VWF, HLA-B, PLEKHM1, NLRC4, CD40LG, FAAP24, MYD88, PXDNL, CYP3A4, CD200, PDCD1, PXDN, IL1RN, CD86, FAAP100, NFKB1, VAV1, DPYD, HLA-DRB1, SRP54, TERF1, CD79B, KRAS,
CXCL10, RPL11, CD58, MTHFR, RAG1, EPOR, INS, GFI1, AKT1, PIK3CA, HAVCR2, NHEJ1, PIK3CD, EFL1, PBX1, SCARB2, PALB2, RFWD3, ERBB2, PHF6, NAAA, CDKN2A, RPS26, PECAM1, CHIT1,
KLRK1, ACTB, TLR9, CD44, ALK, RPL35A, SH2B3, GP1BA, CD207, BRCA1, RAD51C, IL5, TSR2, CXCL9, CD40, MAGT1, IL2RG, EVPL, SNRNP70, PIK3CB, MYH11, RPS14, MEFV, CD36, PIK3CG,
HAX1, RAG2, IL18BP, HAMP, PTH, TLR4, TCF3, TBX21, TNFRSF17, TCL1A, CD70, TCN1, CSF1, CD99, NPPB, SCARB1, TCL1B, CEACAM5, CUX1, LMBRD1, ENG, TNFAIP3, SLC19A2, ZFP36L2, TNFSF13B,
SERPINC1, CD99L2, CCL2, PF4, MMADHC, NOTCH1, POMC, USB1, NUCB1, LMLN, ERCC4, FCGR2A, CBL, CCL4, RPS17, RAD21, MVK, EGFR, MLLT10, MMAA, CLEC4C, SMC3, LMO2, ELANE, PDGFRA,
IL13, GAPDH, DEK, UBA1, APOH, THY1, PRAM1, MYSM1, IFNGR1, IRF8, CEL, TLR2, PIK3C2A, TNFRSF1A, G6PD, ALAS2, SLC29A3, DOT1L, DDRGK1, ACE2, NLRP3, PDGFRB, ZAP70, SRP72, FCGR2B,
PTEN, RPS24, GFI1B, CASP1, FEN1, ITK, STUB1, IRF4, VCAM1, CCR7, RAD51, SNX10, NF1, RPS10, FIP1L1, KRT7, FAS, SELL, MYB, CD24, FERMT3, ICOS, UQCRFS1, IL1R1, MMACHC,
CD3E, PRKDC, MMUT, AOC3, TPO, SYP, AMN, CR1, IL9, CCR5, UBE2T, MAD2L2, MB, THBD, TNFRSF13B, PTPMT1, MPP3, CSF1R, TYK2, CNOT11, SERPINA1, IFIH1, ARG1, NUP214, CD300E,
NT5E, JAG1, TAL1, CASP3, XRCC4, KDM1A, RPL26, PPIG, KRT20, AFF1, WAS, POU2AF1, HBB, SSB, SRC, MTRR, HFE, SLC7A7, LTA, TRNT1, MUC1, ANGPT1, FGF2, PGM1, HOXD13,
MLLT1, HOXB4, ZNF274, TYMS, DOCK8, TNFRSF13C, HLA-C, ICAM1, NES, IDO1, CD69, HDAC9, ABCB7, ZBTB16, DNAH8, MGMT, STK11, TK2, ARG2, GATA3, KIR2DL1, TLR7, IGF1, RPTOR, SLC37A4,
PDCD1LG2, CCL5, LAG3, GP9, F7, CREBBP, KAT6A, PLCG2, CEP70, JUN, SPP1, EGR1, XRCC5, KLF1, CD9, KMT2C, CDC42, HIF1A, TNFSF11, BCL2L1, H6PD, FN1, DCLRE1C, CUBN, MAP2K1,
TEK, HPRT1, GABBR1, JAGN1, RBM8A, UBA5, PRMT5, BCOR, TG, CHEK1, NOTCH2, TERF2, RUNX2, CD320, FOLH1, MDM2, IKZF3, CYBB, ADH5, NCR1, HEPACAM2, NOD2, CEACAM8, KLK3, XDH,
MCL1, ITPA, AIRE, RPL15, DHODH, HLA-G, MLPH, KLRD1, CXCR5, TLR3, CBFB, TP53BP1, H3C12, H3-3B, H3-4, SLC25A38, CTNNB1, RAD50, CD47, ITGAL, H3-5, H3C13, RCOR1, KMT2D, VPS45,
MAPK3, PARP1, S100A9, IL22, IFNAR1, UFL1, UFM1, DPY30, KDM6A, ITGB1, TIGIT, ETS1, SMAD9, IRF3, EGF, ENO2, PLG, DNMT1, ESR1, IRF7, CBLIF, XRCC6, PIK3C3, CD276, KDR,
CENPX, SELP, EBF1, TIFAB, NLRP1, ACR, CYCS, PPM1D, NLRP12, LIPA, HSPA4, ZFP36L1, TALDO1, CDKN1A, CASP9, MYO5A, SMC1A, TNFRSF11A, BLOC1S6, ALPP, HOXA11, CDA, H2BC21, RPS29, CRLF2,
CD81, SIGLEC1, NFRKB, EP300, CDK4, SST, MUS81, HOXA10, SAMHD1, MRTFA, SELE, REL, ABCB1, MYOG, KLRC1, IL6R, CHEK2, ALPG, FBL, AP3D1, SYK, MAF, SETD2, PLAT, CDKN2B,
PSMB9, PDLIM7, TNFRSF10A, ATP7B
